Organism: Bos taurus
Source: Gene Ontology annotations
Aspect: biological process
Evidence codes: IEA electronic annotation

Genes annotated directly (2):
- NOG (noggin): involved in, IEA
- CHRD (chordin): involved in, IEA

GO term: short-term synaptic potentiation
The process by which synaptic transmission, induced by the arrival of a spike (action potential) at a synapse, acts to increase the amount of neurotransmitter released in response to the arrival of subsequent spikes. This effect is seen when a train of closely space spikes arrives at a synapse with a low initial release probability. It occurs in a timeframe of tens to hundreds of milliseconds.
Identifier: GO:1990926
Synonyms: synaptic facilitation
Parent terms: is a regulation of synaptic plasticity
